# MARK1 (microtubule affinity regulating kinase 1)

Organism: Homo sapiens
Source: KEA3, HIPPIE library
Content: binding partners from HIPPIE

Interacting proteins (26):
- CCDC102B (coiled-coil domain containing 102B)
- CDH19 (cadherin 19)
- CERT1 (ceramide transporter 1)
- GJA5 (gap junction protein alpha 5)
- HECW2 (HECT, C2 and WW domain containing E3 ubiquitin protein ligase 2)
- LATS1 (large tumor suppressor kinase 1)
- MAP2 (microtubule associated protein 2)
- MAP4 (microtubule associated protein 4)
- MAPT (microtubule associated protein tau)
- MARK1 (microtubule affinity regulating kinase 1)
- MARK2 (microtubule affinity regulating kinase 2)
- MST1 (macrophage stimulating 1)
- NEK4 (NIMA related kinase 4)
- PRKAA1 (protein kinase AMP-activated catalytic subunit alpha 1)
- SCRIB (scribble planar cell polarity protein)
- SF3A2 (splicing factor 3a subunit 2)
- SFN (stratifin)
- STK11 (serine/threonine kinase 11)
- TAOK1 (TAO kinase 1)
- TNIP2 (TNFAIP3 interacting protein 2)
- TRIM11 (tripartite motif containing 11)
- USP21 (ubiquitin specific peptidase 21)
- YWHAB (tyrosine 3-monooxygenase/tryptophan 5-monooxygenase activation protein beta)
- YWHAG (tyrosine 3-monooxygenase/tryptophan 5-monooxygenase activation protein gamma)
- YWHAH (tyrosine 3-monooxygenase/tryptophan 5-monooxygenase activation protein eta)
- YWHAZ (tyrosine 3-monooxygenase/tryptophan 5-monooxygenase activation protein zeta)
